Ethanol regulated genes in D2 PFC
Homo sapiens, Enrichr library Enrichr Users Contributed Lists 2020

Set type: gene lists contributed by users
Resource: https://maayanlab.cloud/Enrichr

Genes (253):
ABHD17B, ABHD3, ABRACL, ACSL4, ACTB, AKAP6, ANK2, ANKS1B, APC, APPBP2, ARAF, ARC, ARF3, ATAD3A, ATAD3B, ATAD3C, ATF2, ATP5PB, ATP6V1G1, ATRN, BECN1, BEX1, BEX2, BLOC1S4, BTF3,
BTG1, C1D, C1QL3, CAAP1, CADM2, CBX1, CCKBR, CDC42BPB, CDC50A, CDK5R1, CDS2, CELF2, CELF4, CGGBP1, CHAC2, CHM, CHMP1B, CHPT1, CHTOP, CISD1, CLCC1, CLIP4, CNBP, CNPY2, COTL1,
CRH, CSTB, CTH, DACT3, DANCR, DBP, DCAF12L1, DCAF12L2, DCTN6, DDX17, DDX3Y, DDX5, DIRAS2, DLGAP1, DNAJA1, DNAJB5, DNAJC21, DNER, DYNLT3, EFR3A, EGR1, EGR2, EGR3, EIF2A, ELAVL4,
ELL2, ENOPH1, EPHA7, EPHX4, FABP5, FABP5P3, FAIM, FAM131B, FAM13C, FAM174A, FAM204A, FBXO22, FKBP3, FOS, FOXG1, FSCN1, FUBP3, GABRB2, GABRG2, GJA1, GOLPH3, GRIN1, GRIN2B, GRSF1, HADHB,
HDLBP, HEXB, HIVEP3, HMGN3, HNMT, HNRNPDL, HNRNPR, HSP90B1, HSP90B2P, ID2, IDS, IFRD1, IFT70A, IFT70B, INPP4A, KCNAB2, KIF1B, KIF5B, KLHDC2, KLHL2, KPNA3, LAMTOR5, LAPTM4B, LDB2, LGALSL,
LRRC58, LRRTM3, MAL2, MAPRE2, MAT2A, MATN2, METAP2, MEX3B, MINAR2, MORF4L2, MRPL13, MTCL3, MYADM, MZT1, NAP1L5, NDFIP1, NDN, NDUFB6, NELL2, NEUROD6, NNT, NPAS4, NR3C1, NREP, NUDCD2,
NXT2, ODC1, OGT, OLFM3, OXCT1, PAICS, PCDH17, PGLYRP1, PIK3CA, PKIB, PLCB1, PLP1, PLPPR4, PNRC2, POLB, POLR3GL, PPARGC1A, PPM1A, PRKACB, PRSS23, PSMC6, PTGS2, PTK2B, PTN, PTPRS,
RAD21, RAN, RBBP4, RBIS, RBM7, RCAN2, RGS17, RNF19A, RORB, RPH3A, RPL22L1, RPL5, RPS27L, RRS1, RSPO1, RUNX1T1, SARNP, SBK1, SCN2A, SCN8A, SCOC, SCP2, SCPEP1, SESN1, SFPQ,
SHC3, SLC25A5, SLC2A14, SLC2A3, SMIM14, SND1, SNRNP40, SNX16, SORBS1, SOX2, SPEN, SPIN1, SPRED1, SRSF2, SSBP1, STRN3, STX6, STXBP1, SURF4, SYT1, TBC1D24, TBCA, TCF4, THOC1, THOC7,
TIA1, TM2D1, TM6SF1, TMEM109, TMX4, TNKS2, TNPO3, TOMM20, TOX, TRA2A, TRIM2, TRNT1, TTR, TXNDC17, TXNL1, UBA2, UBE2E1, UHMK1, USP22, UXS1, VASN, VIM, YWHAE, YWHAG, YWHAZ,
ZEB2, ZFAND5, ZZZ3
